ion antiporter activity (GO:0099516)
Caenorhabditis elegans, WormEnrichr library GO Molecular Function AutoRIF

Set type: genes linked to the term through PubMed papers that mention both

Genes (21):
- clh-1 (CBS domain-containing protein)
- osm-9 (Ion transport domain-containing protein)
- skn-1 (BZIP domain-containing protein;Protein skinhead-1)
- tax-4 (Cyclic nucleotide-gated channel)
- shl-1 (BTB domain-containing protein)
- ncs-7 (EF-hand domain-containing protein)
- age-1 (Phosphatidylinositol 3-kinase age-1)
- smf-2 (NRAMP-like transporter smf-2)
- daf-16 (Forkhead box protein O)
- clk-1 (NADPH-dependent 3-demethoxyubiquinone 3-hydroxylase, mitochondrial)
- slo-1 (BK channel;Calcium-activated potassium channel slo-1)
- swip-10 (Metallo-beta-lactamase domain-containing protein 1)
- ncs-4 (EF-hand domain-containing protein)
- eat-2 (Neuronal acetylcholine receptor subunit eat-2)
- daf-11 (Receptor-type guanylate cyclase daf-11;guanylate cyclase)
- ncs-5 (EF-hand domain-containing protein)
- tax-2 (Cyclic nucleotide-binding domain-containing protein)
- daf-25 (Dauer abnormal formation protein 25)
- smf-1 (NRAMP-like transporter smf-1)
- slo-2 (RCK N-terminal domain-containing protein)
- mev-1 (Succinate dehydrogenase cytochrome b560 subunit, mitochondrial)
